# PDCD11

Organism: Homo sapiens
Source: Harmonizome dataset Hub Proteins Protein-Protein Interactions
Set type: hub protein
Association: protein-hub protein associations from aggregated protein-protein interaction data
Measurement: association by data aggregation

programmed cell death 11. PDCD11 is a NF-kappa-B (NFKB1; 164011)-binding protein that colocalizes with U3 RNA (MIM 180710) in the nucleolus and is required for rRNA maturation and generation of 18S rRNA (Sweet et al., 2003 [PubMed 14624448]; Sweet et al., 2008 [PubMed 17654514]).[supplied by OMIM, Oct 2008] (NCBI Entrez Gene Database, 22984)

Genes (79):
BYSL RPF2 MRPL9 EXOSC8 PWP1 TAF1 ADH1A RRP9 AATF POLR2E KRR1 NOL6 MCM2 PAK1IP1 HEATR1 BLZF1 NOP14 EMC8 WDR46 RO60 DUSP12 PFDN1 HAS1 PITX2 PUM3
NSMCE3 RPL18A ECM1 UTP6 NOP58 UTP23 USP7 CCT3 NHP2 SPSB1 CCT8 ESF1 RPL5 WDR12 GAR1 PUS1 RPL7A TRIM21 UTP18 DNAJB1 EXOSC7 RPH3AL CLPB SCARF2 NOP2
TPSAB1 PPAN DNAJC2 VTA1 CCT2 LRP1 ABCC4 UTP4 EXOSC6 BMS1 RPL27A ATP6V1B1 MRPS5 PWP2 RPLP0 NABP1 SETD2 EXOSC9 MRPL10 KRI1 INHCAP ADH1C MAP3K11 KIF5B EXOSC2
DKC1 ARFIP2 LSG1 IL2RG

Link: http://www.ncbi.nlm.nih.gov/gene/22984
